Module: T cell differentiation (Th2) (M19)
Species: Homo sapiens
Database: Blood transcription modules (Li and others, 2014)

Genes (17):
CD28, CD3G, DPP4, GATA3, GPR171, GRAP2, GZMK, HNRNPLL, IL32, ITM2A, LAT, LCK, MAL, PKIA, SIT1, TRAT1, UBASH3A
